WAY-358666
Homo sapiens, Probes & Drugs

Targets (4):
- ALDH1A1 (aldehyde dehydrogenase 1 family member A1): biochemical pActivity 5.0
- FFP: biochemical pActivity 4.4
- LMNA (lamin A/C): biochemical pActivity 4.7
- RORC (RAR related orphan receptor C): biochemical pActivity 5.05
